# SYDE1

Organism: Homo sapiens
Source: Harmonizome dataset Pathway Commons Protein-Protein Interactions
Set type: interacting protein
Association: protein-protein associations from low-throughput or high-throughput protein-protein interaction data
Measurement: association by data aggregation

synapse defective 1, Rho GTPase, homolog 1 (C. elegans).  (NCBI Entrez Gene Database, 85360)

Genes (20):
- CDC42 (cell division cycle 42)
- RAC2 (Rac family small GTPase 2)
- RAC3 (Rac family small GTPase 3)
- RHOA (ras homolog family member A)
- RHOB (ras homolog family member B)
- RHOBTB1 (Rho related BTB domain containing 1)
- RHOBTB2 (Rho related BTB domain containing 2)
- RHOC (ras homolog family member C)
- RHOD (ras homolog family member D)
- RHOF (ras homolog family member F, filopodia associated)
- RHOG (ras homolog family member G)
- RHOH (ras homolog family member H)
- RHOJ (ras homolog family member J)
- RHOQ (ras homolog family member Q)
- RHOT1 (ras homolog family member T1)
- RHOT2 (ras homolog family member T2)
- RHOU (ras homolog family member U)
- RHOV (ras homolog family member V)
- SH3KBP1 (SH3 domain containing kinase binding protein 1)
- UBC (ubiquitin C)

Link: http://www.ncbi.nlm.nih.gov/gene/85360
